# vibratory urticaria

Organism: Homo sapiens
Source: Rat Genome Database disease ontology annotations
Evidence codes: IAGP association of genotype and phenotype

A physical urticaria that is characterized by itching, reddish skin and swelling within minutes of local exposure to dermal vibration and that has material basis in heterozygous mutation in the ADGRE2 gene on chromosome 19p13.

Genes annotated directly (1):
- ADGRE2 (adhesion G protein-coupled receptor E2): IAGP from ClinVar; IAGP from OMIM; IAGP from ClinVar PMID:25741868; 2 more

Identifier: DOID:1554
Synonyms: ADGRE2-RELATED CONDITION; AUTOSOMAL DOMINANT VIBRATORY URTICARIA; VBU; VIBRATORY ANGIOEDEMA
Parent terms: is a physical urticaria; is a angioedema
